Organism: Schizosaccharomyces pombe
Source: PomBase single-locus phenotype annotations

Genes whose perturbation gives this phenotype (6):
- alp13 (Clr6 histone deacetylase complex, chromodomain subunit Alp13/Eaf3): alp13delta (deletion, Chromatin immunoprecipitation experiment) PMID:21211723; alp13delta (deletion, Chromatin immunoprecipitation experiment) PMID:22990236; alp13delta (deletion, Chromatin immunoprecipitation experiment) PMID:17450151
- asf1 (histone H3-H4 chaperone Asf1): asf1-1 (amino_acid_mutation, Not assayed or wild type, Chromatin immunoprecipitation experiment) PMID:21211723
- hip1 (histone chaperone Hip1): hip1delta (deletion, Chromatin immunoprecipitation experiment) PMID:21211723
- hrp3 (CHD family chromatin remodeller Hrp3): hrp3delta (deletion, Chromatin immunoprecipitation experiment) PMID:22990236
- nts1 (protein Nts1): nts1delta (deletion, Chromatin immunoprecipitation experiment) PMID:25002536
- set2 (histone lysine H3-K36 methyltransferase Set2): set2delta (deletion, Chromatin immunoprecipitation experiment) PMID:22990236

Phenotype: increased histone H3-K9 acetylation at protein coding gene during vegetative growth
A cellular process phenotype observed in the vegetative growth phase of the life cycle in which acetylation of lysine at position 9 of histone H3 occurs to a greater extent than normal in regions containing protein-coding genes.
Identifier: FYPO:0004347
Synonyms: increased histone H3-K9 acetylation at protein-coding gene during vegetative growth; increased histone H3K9 acetylation at protein coding gene during vegetative growth
Parent terms: is a increased histone H3-K9 acetylation during vegetative growth
